# ZNF131 (zinc finger and BTB domain containing 35)

Organism: Homo sapiens
Source: ChEA3 tissue library, cervix
Content: genes co-expressed with the factor in samples of this tissue

Co-expressed genes (299):
CHTOP, PDE10A, C5orf34, SLC10A5, MKRN2OS, RAD1, ERVFRD-1, RPL7L1P3, CCT6A3P, SRD5A1, B4GALNT2, SORBS2, PDE4D, RP11-278C7.2, MED17, RP11-646I6.3, RP11-203I2.2, SMIM18, MCM9, COG8, ZNF300, ZNF398, ZNF544, CNTF, TRNT1,
MRPS30, EXOSC2, ZBED5, HSPA8P3, TIGD1, CCDC127, DUXAP9, RBM12B, RP11-613C6.4, PUS7L, RBM28, FTH1P24, MRRF, IFRD1, ZBED6, ZNF445, OTULIN, FAM149B1, LTO1, BTBD3, ZNF8-ERVK3-1, S100G, SPRYD4, RPSAP16, RBM15,
APOBEC2, ZNF460, CHML, NUDT13, KNOP1, ARGFXP2, RP11-210N13.1, AC024560.3, LETMD1, POFUT3, RGPD8, FNTA, GNL3, ZNF852, ZNF780A, RP13-1056D16.2, CEP295, AKR1B15, SHC4, CEP152, EFHC1, KATNAL2, RP11-157L3.9, TUBB4BP2, TARS1,
ZNF507, AL356585.1, AL356585.2, NUP155, KANSL2, LINC00680, RP11-43F13.1, ARHGAP11B, TUBB8P1, PMS2P3, PCF11, GUSBP1, SMAD2, POGK, MEGF11, CLN5, PPP1R15B, RP11-627K11.3, UBE2V2P3, TSSK4, ICE1, SGK1, SLC25A39P1, MAPKAPK5, TAF1D,
PTCD3, MKRN3, TSEN15P2, TFPI, PFN1P2, CYB5R5, RGR, RP11-477E3.2, APOL4, KIAA0825, RP11-317B17.4, FANCB, OR7E128P, RP3-415N12.1, RPS26P52, GGNBP1, ZNF7, TSEN2, RRP8, DDX19A, GABPB1, ZNF451, SCO1, TRAPPC3L, UBE2FP3,
MTARC1, SLF1, NFX1, ETAA1, DDX31, COBL, RANBP17, TOR1AIP2, RP11-453N18.1, ERCC6L2, RP11-420B22.2, THUMPD3, RPEP4, ARID2, GPHRB, RP11-950K24.2, ZSCAN25, FAM86DP, EIF3FP1, RORC, CPS1, HMGN1P7, TUBG1P, INTS10, ZNF324B,
RTL10, CBX3P3, ZSCAN12, KATNBL1P3, PPARGC1A, GSTZ1, BCAN, HECTD2, HNRNPH1, RP11-345I18.4, ZNF16, SRSF10, ZNF623, ANAPC10P1, RP11-613F22.6, STAG3L5P, WEE1, ASIP, MTO1, TIMM23B, MDM4, BMS1P22, LONRF3, MCTS2, CRYZP1,
RP11-337A23.5, PABPC4, CTD-2311M21.2, RP11-106D4.3, WASH5P, AC083875.2, RP1-39G22.4, ZNF655, EXOG, ZNF79, RP11-557J10.3, KRT18P62, MCMDC2, TTF2, RP5-1065J22.4, LARS1, ACSBG2, GGNBP2, SUPT4H1P1, PDCD6, ASB14, RP11-114F3.5, ZIC5, DDX11L1, TRMT44,
SOX10, CTD-2026D20.3, SPIN3, GPHRA, CLASP2, SPATA31H1, SMG1P7, NCOR1, AVL9, PTPN4, DYNAP, RP3-477O4.5, CCDC144BP, ARFGAP2, OBSCN-AS1, DNAJB12, LRRC75A, ATAD5, PRR3, DPH7, AC000081.2, ITPRID2, KAZALD1, AHSA2P, ZNF638,
MRE11, DNAJC9, SREK1, NSD1, TMC2, ACBD6, ANKH, SPECC1, ZNF619, AC009014.3, KRT8P39, H2AZP3, NRDE2, RP11-1023L17.1, CCNJP2, ERVW-1, NANOGP1, SFMBT1, BRCA1, ZNF714, RP11-159D12.5, SP7, NDUFAF6, OR7E162P, HSPA8P19,
YAF2, RBPMSLP, EGFLAM, TOP3A, TMCO6, ITFG2, CCT6A2P, LINC02693, RP11-2H8.4, GADL1, PTCD2, DNAJC2, RP11-288K12.1, ANAPC5, FAM86B1, TRIM27, PHF10, DOCK5, DCAF13P2, DDHD1, DMTF1, RPL7P17, SETD2, CSGALNACT1, UPF3A,
ZNF224, ZGRF1, PHYKPL, GRPEL2, FAM217A, CREBZF, SNX32, CEP57, SRGAP2, GOSR2, KNTC1, FBXO9, SLC22A5, PRDM11, EXO1, NR2C2, ACOT11, RPL7L1P2, ZSCAN20, POLQ, RP11-483M24.2, C11orf16, NAA25, CTC-422A18.2
